# GO0005372 water transmembrane transporter activity

Organism: Homo sapiens
Source: miEAA, miRWalk GO mature

microRNAs (2):
hsa-miR-363-3p, hsa-miR-320a-3p
